arginyl-tRNA--protein transferase activity
Sus scrofa, Gene Ontology annotations

Catalysis of the reaction: an N-terminal L-alpha-aminoacyl-[protein] + L-arginyl-tRNA(Arg) = H+ + N-terminal L-arginyl-L-amino acid-[protein] + tRNA(Arg).

Identifier: GO:0004057
Synonyms: arginyl-tRNA protein transferase activity
Parent terms: is a aminoacyltransferase activity; is a catalytic activity, acting on a protein; is a catalytic activity, acting on a tRNA
Aspect: molecular function
Evidence codes: IEA electronic annotation

Genes annotated directly (1):
- ATE1 (arginyltransferase 1): enables, IEA
